Fatty Acid Elongation in Mitochondria
Rattus norvegicus, SMPDB, Enrichment Map gene sets

Identifier: SMP0000054
Note: members projected from human orthologs

Genes (7):
Acaa2 Echs1 Hadha Hadhb Hsd17b10 Mecr Ppt1
